microRNA set: radial spoke head (GO:0001535)
Species: Mus musculus
Database: miEAA, GO Annotations indirect mature

microRNAs (6):
- mmu-miR-466l-5p
- mmu-miR-466k
- mmu-miR-686
- mmu-miR-466i-5p
- mmu-miR-452-5p
- mmu-miR-466d-5p
